# seam cell (part 1 of 2)

Organism: Caenorhabditis elegans
Source: Alliance of Genome Resources curated wild-type expression

a group of hypodermal cells that lie along the apical midline of the hypodermis, at the extreme left and right sides between nose and tail

Genes expressed here (569):
- lis-1: (Nematoda Life Stage, in situ reporter) PMID:17376425
- drl-1 (Protein drl-1): (Nematoda Life Stage, in situ reporter) PMID:24655420
- sptf-1: (Nematoda Life Stage, in situ reporter) PMID:25769980
- syx-4: (Nematoda Life Stage, immunohistochemistry) PMID:10421575
- bus-12: (Nematoda Life Stage, in situ reporter) PMID:20980242
- set-1: (Nematoda Life Stage, in situ reporter) PMID:12119097; (Nematoda Life Stage, in situ reporter) PMID:15338614
- rpl-10L: (Nematoda Life Stage, in situ reporter) PMID:15338614
- ntl-2.1: (Nematoda Life Stage, in situ reporter) PMID:15338614
- mask-1: (Nematoda Life Stage, in situ reporter) PMID:15338614
- mai-2: (Nematoda Life Stage, in situ reporter) PMID:15338614
- M106.3: (Nematoda Life Stage, in situ reporter) PMID:15338614
- got-1.2: (Nematoda Life Stage, in situ reporter) PMID:15338614
- egl-19: (Nematoda Life Stage, in situ reporter) PMID:15338614
- lipl-4: (Nematoda Life Stage, in situ reporter) PMID:21906946
- sma-2: (Nematoda Life Stage, in situ reporter) PMID:15338614
- sptf-3: (Nematoda Life Stage, in situ reporter) PMID:23851392
- grl-10: (Nematoda Life Stage, in situ reporter) PMID:15338614; (Nematoda Life Stage, in situ reporter) PMID:17076889
- dao-4: (Nematoda Life Stage, in situ reporter) PMID:24569038
- wdr-5.1: (Nematoda Life Stage, in situ reporter) PMID:17967446
- ogdh-1: (Nematoda Life Stage, in situ reporter) PMID:15338614
- rplp-2.2: (Nematoda Life Stage, in situ reporter) PMID:15338614
- frm-2: (Nematoda Life Stage, in situ reporter) PMID:15338614
- nhr-72: (Nematoda Life Stage, in situ reporter) PMID:10545240
- bus-8B (Alpha-1,3/1,6-mannosyltransferase ALG2): (Nematoda Life Stage, in situ reporter) PMID:18395708
- unc-62: (Nematoda Life Stage, in situ reporter) PMID:23862020
- F53E4.1: (Nematoda Life Stage, in situ reporter) PMID:15338614
- pps-1: (Nematoda Life Stage, in situ reporter) PMID:16497669
- pqbp-1.1 (WW domain-containing protein): (Nematoda Life Stage, in situ reporter) PMID:15338614
- nmad-1: (Nematoda Life Stage, in situ reporter) PMID:15338614
- mir-41 (ncRNA): (Nematoda Life Stage, in situ reporter) PMID:18981266
- cgt-3: (Nematoda Life Stage, in situ reporter) PMID:15338614
- hcp-3: (Nematoda Life Stage, in situ reporter) PMID:11997343
- erm-1: (larva Ce, in situ reporter) PMID:32586975
- sra-13: (Nematoda Life Stage, in situ reporter) PMID:15338614
- F26A1.8: (Nematoda Life Stage, in situ reporter) PMID:15338614
- ceh-1: (Nematoda Life Stage, in situ reporter) PMID:17244357
- alg-2: (Nematoda Life Stage, in situ reporter) PMID:22448270; (Nematoda Life Stage, expression assay) PMID:36790166
- serp-1.1: (Nematoda Life Stage, in situ reporter) PMID:15338614
- unc-73: (Nematoda Life Stage, in situ reporter) PMID:15338614
- abts-1: (Nematoda Life Stage, in situ reporter) PMID:15338614
- snf-12: (Nematoda Life Stage, in situ reporter) PMID:21575913
- gfat-1: (Nematoda Life Stage, in situ reporter) PMID:24630720; (Nematoda Life Stage, in situ reporter) PMID:15338614
- sqst-1: (Nematoda Life Stage, in situ reporter) PMID:15338614
- nhr-245: (L1 larva Ce, in situ reporter) PMID:22901814
- maea-1: (Nematoda Life Stage, in situ reporter) PMID:15338614
- cwn-2: (Nematoda Life Stage, in situ reporter) PMID:22022276
- ipla-2: (Nematoda Life Stage, in situ reporter) PMID:24854345
- sel-9 (Suppressor/enhancer of lin-12 protein 9): (Nematoda Life Stage, in situ reporter) PMID:15338614
- trak-1: (Nematoda Life Stage, in situ reporter) PMID:18592415
- cut-5: (Nematoda Life Stage, in situ reporter) PMID:15936343
- E02D9.1: (Nematoda Life Stage, in situ reporter) PMID:15338614
- ajm-1: (Nematoda Life Stage, expression assay) PMID:19713957
- tsn-1: (Nematoda Life Stage, in situ reporter) PMID:15338614
- mir-61 (ncRNA): (Nematoda Life Stage, in situ reporter) PMID:19235721
- wdr-23: (Nematoda Life Stage, in situ reporter) PMID:15338614
- spsb-1: (Nematoda Life Stage, in situ reporter) PMID:24098140
- srj-45: (Nematoda Life Stage, in situ reporter) PMID:28108553
- daf-14: (Nematoda Life Stage, in situ reporter) PMID:10625546
- fubl-1: (Nematoda Life Stage, in situ reporter) PMID:15338614
- apm-1: (Nematoda Life Stage, in situ reporter) PMID:15338614
- rml-3: (newly molted young adult hermaphrodite Ce, expression assay) PMID:37953666; (larva Ce, expression assay) PMID:37953666; 2 more
- cdc-6: (Nematoda Life Stage, immunohistochemistry) PMID:17509881
- rpn-13: (Nematoda Life Stage, in situ reporter) PMID:17244357
- dre-1: (Nematoda Life Stage, in situ reporter) PMID:24613396
- acs-20: (Nematoda Life Stage, in situ reporter) PMID:20111596
- enu-3.1: (Nematoda Life Stage, in situ reporter) PMID:21295567
- ceh-16: (Nematoda Life Stage, in situ reporter) PMID:19607822; (Nematoda Life Stage, in situ reporter) PMID:15338614; 1 more
- ifb-1: (Nematoda Life Stage, in situ reporter) PMID:15338614
- let-7: (adult Ce, in situ reporter) PMID:16217741; (adult Ce, in situ reporter) PMID:12871707; 6 more
- Y105E8A.1: (Nematoda Life Stage, in situ reporter) PMID:15338614
- ceh-20: (Nematoda Life Stage, in situ reporter) PMID:23862020
- gpa-4: (Nematoda Life Stage, in situ reporter) PMID:34423282
- W02B3.4: (Nematoda Life Stage, in situ reporter) PMID:15338614
- acs-1: (late cleavage stage embryo Ce, in situ reporter) PMID:22426533; (larva Ce, in situ reporter) PMID:22426533
- mon-2: (Nematoda Life Stage, in situ reporter) PMID:34860542
- unc-59: (larva Ce, expression assay) PMID:32550451; (adult Ce, expression assay) PMID:32550451
- dlg-1: (Nematoda Life Stage, in situ reporter) PMID:11694581
- lpr-5: (Nematoda Life Stage, in situ reporter) PMID:15987632
- bus-2: (Nematoda Life Stage, in situ reporter) PMID:20980242; (Nematoda Life Stage, in situ reporter) PMID:20385555
- sel-2: (Nematoda Life Stage, in situ reporter) PMID:17215302; (Nematoda Life Stage, in situ reporter) PMID:11997343
- arf-5: (Nematoda Life Stage, in situ reporter) PMID:15576487
- cdh-4: (Nematoda Life Stage, RNA in situ) PMID:31488562
- nhr-82: (Nematoda Life Stage, in situ reporter) PMID:10545240
- crn-6: (Nematoda Life Stage, in situ reporter) PMID:15338614
- plx-1: (Nematoda Life Stage, in situ reporter) PMID:11959816; (Nematoda Life Stage, in situ reporter) PMID:15073148; 1 more
- C03A3.2: (Nematoda Life Stage, in situ reporter) PMID:15338614
- tbc-3: (Nematoda Life Stage, in situ reporter) PMID:18497747
- hosl-1: (Nematoda Life Stage, in situ reporter) PMID:15338614
- lin-31: (Nematoda Life Stage, in situ reporter) PMID:17244357
- pst-1: (Nematoda Life Stage, in situ reporter) PMID:19920077; (Nematoda Life Stage, in situ reporter) PMID:20529843
- rpa-2: (Nematoda Life Stage, in situ reporter) PMID:17244357
- rep-1: (Nematoda Life Stage, in situ reporter) PMID:19090809
- hasp-1: (Nematoda Life Stage, in situ reporter) PMID:18629017
- daf-41: (Nematoda Life Stage, in situ reporter) PMID:25830239
- srb-17: (Nematoda Life Stage, in situ reporter) PMID:29293491
- nhr-75: (Nematoda Life Stage, in situ reporter) PMID:10545240
- clp-7: (Nematoda Life Stage, in situ reporter) PMID:22479198
- trxr-1: (Nematoda Life Stage, in situ reporter) PMID:21199936
- cam-1: (Nematoda Life Stage, expression assay) PMID:29348144
- C16C10.4: (Nematoda Life Stage, in situ reporter) PMID:15338614
- lea-1 (Plant Late Embryo Abundant (LEA) related): (Nematoda Life Stage, expression assay) PMID:34903234
- sul-3: (Nematoda Life Stage, in situ reporter) PMID:15338614
- soc-2: (Nematoda Life Stage, in situ reporter) PMID:15338614
- tax-6: (Nematoda Life Stage, immunohistochemistry) PMID:12221132; (Nematoda Life Stage, immunohistochemistry) PMID:15522306
- daf-19: (Nematoda Life Stage, in situ reporter) PMID:17244357
- ergo-1: (Nematoda Life Stage, expression assay) PMID:36790166
- gos-28: (Nematoda Life Stage, in situ reporter) PMID:19624756
- trd-1: (Nematoda Life Stage, in situ reporter) PMID:25493563
- nhr-73: (Nematoda Life Stage, in situ reporter) PMID:17244357; (Nematoda Life Stage, in situ reporter) PMID:10545240
- nas-37: (Nematoda Life Stage, in situ reporter) PMID:15338614; (Nematoda Life Stage, in situ reporter) PMID:20109220
- zfp-2: (Nematoda Life Stage, in situ reporter) PMID:17244357
- apl-1: (Nematoda Life Stage, in situ reporter) PMID:18262516; (Nematoda Life Stage, in situ reporter) PMID:21150118
- F43B10.1: (Nematoda Life Stage, in situ reporter) PMID:15338614
- lron-9: (Nematoda Life Stage, in situ reporter) PMID:22138642
- hmg-20: (Nematoda Life Stage, in situ reporter) PMID:17244357
- cki-1: (Nematoda Life Stage, in situ reporter) PMID:9716524
- nhr-66: (Nematoda Life Stage, in situ reporter) PMID:10545240
- tiar-1: (Nematoda Life Stage, in situ reporter) PMID:22180091
- lit-1: (Nematoda Life Stage, in situ reporter) PMID:20624379
- gly-18: (Nematoda Life Stage, in situ reporter) PMID:11744632
- C14C6.3: (Nematoda Life Stage, in situ reporter) PMID:19875417
- maph-1.1: (Nematoda Life Stage, expression assay) PMID:27506200
- daf-36: (Nematoda Life Stage, in situ reporter) PMID:16563875
- grd-7: (Nematoda Life Stage, in situ reporter) PMID:17076889
- kin-20: (Nematoda Life Stage, in situ reporter) PMID:15691769
- elt-6: (Nematoda Life Stage, immunohistochemistry) PMID:11532911; (Nematoda Life Stage, in situ reporter) PMID:11532911
- dpy-7 (Cuticle collagen dpy-7): (Nematoda Life Stage, in situ reporter) PMID:15680404
- aco-1: (Nematoda Life Stage, in situ reporter) PMID:12438312
- unc-11: (Nematoda Life Stage, expression assay) PMID:33937722
- Y54F10AL.1: (Nematoda Life Stage, in situ reporter) PMID:15338614
- T25D3.4: (Nematoda Life Stage, in situ reporter) PMID:15338614
- lmbr-1: (Nematoda Life Stage, in situ reporter) PMID:15338614
- nhr-60: (Nematoda Life Stage, in situ reporter) PMID:17579999
- grd-5: (Nematoda Life Stage, in situ reporter) PMID:10523520; (Nematoda Life Stage, in situ reporter) PMID:17076889
- mtm-9: (Nematoda Life Stage, in situ reporter) PMID:21076391
- pole-1: (Nematoda Life Stage, in situ reporter) PMID:15338614
- ceh-13: (Nematoda Life Stage, in situ reporter) PMID:18981268
- rab-6.2: (Nematoda Life Stage, in situ reporter) PMID:22213799
- nhr-25: (Nematoda Life Stage, immunohistochemistry) PMID:15615786; (Nematoda Life Stage, in situ reporter) PMID:10971653; 2 more
- ztf-16: (Nematoda Life Stage, in situ reporter) PMID:15338614
- fzr-1: (larva Ce, in situ reporter) PMID:25562820
- cdc-42: (Nematoda Life Stage, in situ reporter) PMID:29608564
- myrf-1 (Myelin regulatory factor homolog 1, N-terminal): (Nematoda Life Stage, in situ reporter) PMID:21989027
- nhr-165: (Nematoda Life Stage, in situ reporter) PMID:17244357
- lin-17: (Nematoda Life Stage, in situ reporter) PMID:8804313
- mir-228: (Nematoda Life Stage, in situ reporter) PMID:18981266; (Nematoda Life Stage, in situ reporter) PMID:18184361
- K06H6.1: (Nematoda Life Stage, in situ reporter) PMID:19875417
- rle-1: (Nematoda Life Stage, in situ reporter) PMID:15338614
- tomm-40: (Nematoda Life Stage, in situ reporter) PMID:15338614
- acs-4: (larva Ce, in situ reporter) PMID:26121959; (adult Ce, in situ reporter) PMID:26121959
- nhr-74: (Nematoda Life Stage, in situ reporter) PMID:10545240
- rcat-1: (Nematoda Life Stage, in situ reporter) PMID:17244357
- maph-9: (Nematoda Life Stage, in situ reporter) PMID:15338614
- C13F10.7: (Nematoda Life Stage, in situ reporter) PMID:15338614
- elp-1: (Nematoda Life Stage, in situ reporter) PMID:19014691
- nhr-148: (Nematoda Life Stage, in situ reporter) PMID:17244357; (Nematoda Life Stage, in situ reporter) PMID:15338614
- mir-237: (Nematoda Life Stage, in situ reporter) PMID:18981266; (L3 larva Ce, in situ reporter) PMID:16217741
- mab-20: (Nematoda Life Stage, in situ reporter) PMID:10648234
- ddx-23: (Nematoda Life Stage, in situ reporter) PMID:26601717
- mig-5: (Nematoda Life Stage, expression assay) PMID:29348144
- bpnt-1: (Nematoda Life Stage, in situ reporter) PMID:15338614
- sox-2: (Nematoda Life Stage, RNA in situ) PMID:26153233
- ccr-4: (Nematoda Life Stage, in situ reporter) PMID:15338614
- unc-129: (Nematoda Life Stage, in situ reporter) PMID:9685266
- Y32H12A.1 (G_PROTEIN_RECEP_F1_2 domain-containing protein): (Nematoda Life Stage, in situ reporter) PMID:15338614
- mec-5: (Nematoda Life Stage, in situ reporter) PMID:8562083
- mir-241: (Nematoda Life Stage, in situ reporter) PMID:18981266
- B0272.3: (Nematoda Life Stage, in situ reporter) PMID:15338614
- mcm-2: (Nematoda Life Stage, in situ reporter) PMID:15338614
- rab-10: (Nematoda Life Stage, in situ reporter) PMID:16394106
- nuo-2: (Nematoda Life Stage, in situ reporter) PMID:15338614
- add-1: (Nematoda Life Stage, in situ reporter) PMID:22307086; (Nematoda Life Stage, in situ reporter) PMID:15338614
- ufm-1: (Nematoda Life Stage, in situ reporter) PMID:15338614
- cdc-25.2: (Nematoda Life Stage, in situ reporter) PMID:27923661
- W08F4.3: (Nematoda Life Stage, in situ reporter) PMID:15338614
- Y41D4A.4 (Transmembrane 9 superfamily member): (Nematoda Life Stage, in situ reporter) PMID:15338614
- inx-5: (Nematoda Life Stage, in situ reporter) PMID:12064609
- kars-1: (Nematoda Life Stage, in situ reporter) PMID:15338614
- dct-6: (Nematoda Life Stage, in situ reporter) PMID:15338614
- W09C5.1: (Nematoda Life Stage, in situ reporter) PMID:15338614
- nhr-91: (Nematoda Life Stage, in situ reporter) PMID:14738886
- hpo-11: (Nematoda Life Stage, in situ reporter) PMID:15338614
- osm-11: (Nematoda Life Stage, immunohistochemistry) PMID:18700817
- zipt-9: (Nematoda Life Stage, in situ reporter) PMID:15533247
- fasn-1: (Nematoda Life Stage, in situ reporter) PMID:21178429
- grl-7: (3-fold embryo Ce, in situ reporter) PMID:33872306; (Nematoda Life Stage, in situ reporter) PMID:15338614
- nhr-270: (L3 larva Ce, in situ reporter) PMID:22901814
- ZC373.5: (Nematoda Life Stage, in situ reporter) PMID:15338614
- C05C8.7: (Nematoda Life Stage, in situ reporter) PMID:15338614
- rhr-1: (Nematoda Life Stage, in situ reporter) PMID:15338614
- ceh-10: (Nematoda Life Stage, in situ reporter) PMID:17244357
- alg-1: (Nematoda Life Stage, expression assay) PMID:36790166; (Nematoda Life Stage, immunohistochemistry) PMID:22448270; 2 more
- Y53C12B.1: (Nematoda Life Stage, in situ reporter) PMID:15338614
- pmt-1: (Nematoda Life Stage, in situ reporter) PMID:21389045
- rhgf-2: (3-fold embryo Ce, immunohistochemistry) PMID:26188247
- mfb-1: (Nematoda Life Stage, in situ reporter) PMID:15507120
- lpr-1: (Nematoda Life Stage, in situ reporter) PMID:19269285
- snb-1: (Nematoda Life Stage, in situ reporter) PMID:15338614
- mir-44: (Nematoda Life Stage, in situ reporter) PMID:18981266; (Nematoda Life Stage, in situ reporter) PMID:18794350
- mir-42: (Nematoda Life Stage, in situ reporter) PMID:18794350; (Nematoda Life Stage, in situ reporter) PMID:18981266
- fdx-2: (Nematoda Life Stage, in situ reporter) PMID:15338614
- rfl-1: (Nematoda Life Stage, in situ reporter) PMID:15338614
- tent-5: (Nematoda Life Stage, in situ reporter) PMID:15338614
- shc-1: (Nematoda Life Stage, in situ reporter) PMID:15338614
- sqv-7: (Nematoda Life Stage, immunohistochemistry) PMID:12391314
- F10E7.5: (Nematoda Life Stage, in situ reporter) PMID:15338614
- phdh-1: (Nematoda Life Stage, in situ reporter) PMID:15338614
- ptrn-1 (Patronin (microtubule-binding protein) homolog): (adult Ce, in situ reporter) PMID:26371552; (larva Ce, in situ reporter) PMID:26371552
- paqr-2: (Nematoda Life Stage, in situ reporter) PMID:21712952
- rme-8 (J domain-containing protein): (Nematoda Life Stage, immunohistochemistry) PMID:11451999
- bus-4 (N-acetylgalactosaminide beta-1,3-galactosyltransferase): (Nematoda Life Stage, in situ reporter) PMID:20980242
- pig-1: (Nematoda Life Stage, in situ reporter) PMID:16774992
- sea-2: (Nematoda Life Stage, in situ reporter) PMID:21471153
- let-60: (L3 larva Ce, expression assay) PMID:37692087; (Nematoda Life Stage, in situ reporter) PMID:9533963
- atg-18: (Nematoda Life Stage, in situ reporter) PMID:15338614
- srz-14: (Nematoda Life Stage, in situ reporter) PMID:15338614; (Nematoda Life Stage, in situ reporter) PMID:29293491
- mup-4: (Nematoda Life Stage, in situ reporter) PMID:11470827
- srj-20: (Nematoda Life Stage, in situ reporter) PMID:29293491
- gap-2: (Nematoda Life Stage, in situ reporter) PMID:9619631
- bah-1: (adult Ce, in situ reporter) PMID:19707590; (larva Ce, in situ reporter) PMID:19707590
- rol-6: (Nematoda Life Stage, expression assay) PMID:37129010
- srab-15 (pseudo): (Nematoda Life Stage, in situ reporter) PMID:15338614
- unc-119: (Nematoda Life Stage, expression assay) PMID:32293562
- vps-52: (Nematoda Life Stage, in situ reporter) PMID:15338614; (Nematoda Life Stage, in situ reporter) PMID:24244204
- clc-2: (Nematoda Life Stage, immunohistochemistry) PMID:12814550
- bus-18 (Lysophosphatidylinositol acyltransferase 10): (Nematoda Life Stage, in situ reporter) PMID:20668164
- alh-9: (Nematoda Life Stage, in situ reporter) PMID:11997343
- str-148: (Nematoda Life Stage, in situ reporter) PMID:29293491
- apr-1: (Nematoda Life Stage, expression assay) PMID:29348144; (Nematoda Life Stage, in situ reporter) PMID:25561544; 1 more
- nas-38: (Nematoda Life Stage, in situ reporter) PMID:15338614
- Y48C3A.1: (Nematoda Life Stage, in situ reporter) PMID:15338614
- let-502: (Nematoda Life Stage, in situ reporter) PMID:15338614; (Nematoda Life Stage, in situ reporter) PMID:9042856
- pmr-1: (Nematoda Life Stage, in situ reporter) PMID:15670846
- ptps-1: (Nematoda Life Stage, in situ reporter) PMID:25808955
- unc-44: (adult Ce, expression assay) PMID:28087624; (L4 larva Ce, expression assay) PMID:28087624; 1 more
- T27A10.6: (Nematoda Life Stage, in situ reporter) PMID:15987632; (Nematoda Life Stage, RNA in situ) PMID:15987632
- mir-46: (Nematoda Life Stage, in situ reporter) PMID:18981266
- arf-1: (Nematoda Life Stage, in situ reporter) PMID:15338614
- nrde-3: (Nematoda Life Stage, expression assay) PMID:36790166; (L1 larva Ce, expression assay) PMID:39220141
- nhr-89: (Nematoda Life Stage, in situ reporter) PMID:10545240
- mir-244 (ncRNA): (Nematoda Life Stage, in situ reporter) PMID:18981266
- bath-42: (Nematoda Life Stage, in situ reporter) PMID:19223395
- dpy-19: (Nematoda Life Stage, expression assay) PMID:31488562
- aman-2: (Nematoda Life Stage, in situ reporter) PMID:15338614
- dnc-2: (Nematoda Life Stage, in situ reporter) PMID:21611156
- grl-5: (3-fold embryo Ce, in situ reporter) PMID:33872306
- atf-8: (Nematoda Life Stage, in situ reporter) PMID:15338614
- let-413: (Nematoda Life Stage, immunohistochemistry) PMID:10878806
- klp-7: (Nematoda Life Stage, expression assay) PMID:29348144
- srf-3: (Nematoda Life Stage, in situ reporter) PMID:15123614
- crh-2: (Nematoda Life Stage, in situ reporter) PMID:23586691
- str-31: (Nematoda Life Stage, in situ reporter) PMID:29293491
- ncx-9: (larva Ce, in situ reporter) PMID:28196860; (adult Ce, in situ reporter) PMID:28196860
- rpl-12: (Nematoda Life Stage, in situ reporter) PMID:15338614
- col-19: (Nematoda Life Stage, in situ reporter) PMID:7671811; (Nematoda Life Stage, in situ reporter) PMID:25569233
- nhr-116: (Nematoda Life Stage, in situ reporter) PMID:22901814
- atx-3: (Nematoda Life Stage, in situ reporter) PMID:15338614
- glod-4 (Glyoxalase 1): (Nematoda Life Stage, in situ reporter) PMID:15338614
- orai-1: (Nematoda Life Stage, in situ reporter) PMID:15338614
- elt-1: (Nematoda Life Stage, in situ reporter) PMID:16303852
- eat-17: (Nematoda Life Stage, in situ reporter) PMID:15338614
- mig-14: (Nematoda Life Stage, in situ reporter) PMID:18160347
- ccdc-55: (Nematoda Life Stage, in situ reporter) PMID:22285439
- nhr-260: (Nematoda Life Stage, in situ reporter) PMID:17244357
- lin-41: (Nematoda Life Stage, in situ reporter) PMID:16458514
- lag-2: (L2 larva Ce, in situ reporter) PMID:28648843
- zig-10: (adult Ce, in situ reporter) PMID:26777275; (fully-elongated embryo Ce, in situ reporter) PMID:26777275; 1 more
- mboa-1: (Nematoda Life Stage, in situ reporter) PMID:15338614
- cdh-10: (Nematoda Life Stage, in situ reporter) PMID:11997343
- eif-3.L: (Nematoda Life Stage, in situ reporter) PMID:15338614
- smo-1: (Nematoda Life Stage, in situ reporter) PMID:15338614; (Nematoda Life Stage, in situ reporter) PMID:15466489
- pat-12: (Nematoda Life Stage, in situ reporter) PMID:21130760
- sulp-5 (STAS domain-containing protein): (Nematoda Life Stage, in situ reporter) PMID:15814591
- unc-94: (Nematoda Life Stage, immunohistochemistry) PMID:22771044
- glo-2: (Nematoda Life Stage, immunohistochemistry) PMID:22916203
- ctbp-1: (Nematoda Life Stage, in situ reporter) PMID:24882710
- nhr-76: (Nematoda Life Stage, in situ reporter) PMID:10545240
- lin-42: (Nematoda Life Stage, in situ reporter) PMID:10550049; (Nematoda Life Stage, in situ reporter) PMID:15338614; 1 more
- col-71 (Cuticle collagen 71): (Nematoda Life Stage, in situ reporter) PMID:24569038
- lep-5: (L2 larva Ce, in situ reporter) PMID:30956008; (L3 larva Ce, in situ reporter) PMID:30956008
- bus-5: (Nematoda Life Stage, in situ reporter) PMID:27009306
- sago-1: (Nematoda Life Stage, in situ reporter) PMID:15338614
- igcm-3: (Nematoda Life Stage, in situ reporter) PMID:19341471
- mig-38: (Nematoda Life Stage, in situ reporter) PMID:15338614
- wrm-1 (Armadillo repeat-containing protein wrm-1): (Nematoda Life Stage, in situ reporter) PMID:25569233
- dys-1: (Nematoda Life Stage, in situ reporter) PMID:15338614
- cul-2: (Nematoda Life Stage, immunohistochemistry) PMID:10587644
- erd-2.1: (Nematoda Life Stage, in situ reporter) PMID:15338614
- nhx-8 (Sodium/hydrogen exchanger): (Nematoda Life Stage, in situ reporter) PMID:15338614; (Nematoda Life Stage, in situ reporter) PMID:12021279
- dex-1: (larva Ce, in situ reporter) PMID:30409789; (L2d larva Ce, in situ reporter) PMID:30409788; 2 more
- crld-1: (Nematoda Life Stage, expression assay) PMID:30407909

Identifier: WBbt:0005753
Parent terms: is a hypodermal cell
Child terms with annotated genes: H2R (12); H2L (12); H1R (12); H1L (12); H0R (9); H0L (9); V6R (21); V6L (20); V5R (21); V5L (22); V4R (21); V4L (21); V3R (20); V3L (21); V2R (18); V2L (18); V1R (18); V1L (19); TR (16); TL (17); male tail seam cell (2); se_male (1); se seam cell (2)
